Disease: spinocerebellar ataxia 44
Species: Caenorhabditis elegans
Database: Alliance of Genome Resources disease annotations
Description: An autosomal dominant cerebellar ataxia that has material basis in heterozygous mutation in the GRM1 gene on chromosome 6q24.
Identifier: DOID:0080286
Synonyms: SCA44
Parent terms: is a autosomal dominant cerebellar ataxia
Evidence codes: IEA electronic annotation

Associated genes (1):
- mgl-2 (G-protein coupled receptors family 3 profile domain-containing protein): implicated via orthology, IEA based on GRM1 (Hsa)
